regulation of memory T cell differentiation (GO:0043380)
Rattus norvegicus, miEAA, GO Annotations indirect mature

microRNAs (1):
- rno-miR-127-3p
